Organism: Caenorhabditis elegans
Source: Alliance of Genome Resources disease annotations
Evidence codes: IEA electronic annotation

Associated genes (1):
- ndus-8 (putative NADH dehydrogenase): implicated via orthology, IEA based on NDUFS8 (Hsa)

Disease: nuclear type mitochondrial complex I deficiency 2
A nuclear type mitochondrial complex I deficiency that has material basis in homozygous or compound heterozygous mutation in the NDUFS8 gene on chromosome 11q13.2.
Identifier: DOID:0112083
Synonyms: MC1DN2
Parent terms: is a autosomal recessive disease; is a nuclear type mitochondrial complex I deficiency
